Organism: Homo sapiens
Source: GenCC gene-disease validity submissions

Genes (3):
- BCKDHA (branched chain keto acid dehydrogenase E1 subunit alpha): definitive (autosomal recessive, ClinGen) PMID:2303405 PMID:7883996; definitive (autosomal recessive, Myriad Women's Health); definitive (autosomal recessive, G2P) PMID:1847055 PMID:1990841; strong (autosomal recessive, PanelApp Australia) PMID:34288399 PMID:34556729
- BCKDHB (branched chain keto acid dehydrogenase E1 subunit beta): strong (autosomal recessive, PanelApp Australia) PMID:34288399 PMID:34556729
- DBT (dihydrolipoamide branched chain transacylase E2): strong (autosomal recessive, PanelApp Australia) PMID:20570198

Disease: maple syrup urine disease type 1A
Identifier: MONDO:0023691
